Gene set: regulation of histone methylation
Species: Homo sapiens
Database: Harmonizome dataset GO Biological Process Annotations 2015
Description: Any process that modulates the frequency, rate or extent of the covalent addition of methyl groups to histones. (Gene Ontology, GO_0031060)
Link: http://amigo.geneontology.org/amigo/term/GO:0031060
Set type: biological process

Genes (44):
- GATA3 (GATA binding protein 3)
- KDM1A (lysine demethylase 1A)
- DMRTC2 (DMRT like family C2)
- CTR9 (CTR9 component of Paf1/RNA polymerase II complex)
- SKIC8 (SKI8 subunit of superkiller complex)
- SNW1 (SNW domain containing 1)
- PAX5 (paired box 5)
- KMT2B (lysine methyltransferase 2B)
- PHF19 (PHD finger protein 19)
- BRCA1 (BRCA1 DNA repair associated)
- EED (embryonic ectoderm development)
- KDM3A (lysine demethylase 3A)
- CTCFL (CCCTC-binding factor like)
- CTCF (CCCTC-binding factor)
- IWS1 (interacts with SUPT6H, CTD assembly factor 1)
- MYB (MYB proto-oncogene, transcription factor)
- MECP2 (methyl-CpG binding protein 2)
- PAXBP1 (PAX3 and PAX7 binding protein 1)
- JARID2 (jumonji and AT-rich interaction domain containing 2)
- ASXL2 (ASXL transcriptional regulator 2)
- MTHFR (methylenetetrahydrofolate reductase)
- SIRT1 (sirtuin 1)
- MTF2 (metal response element binding transcription factor 2)
- PAF1 (PAF1 component of Paf1/RNA polymerase II complex)
- PAX7 (paired box 7)
- DNMT3B (DNA methyltransferase 3 beta)
- MACROH2A1 (macroH2A.1 histone)
- PAXIP1 (PAX interacting protein 1)
- MEN1 (menin 1)
- OGT (O-linked N-acetylglucosamine (GlcNAc) transferase)
- DNMT1 (DNA methyltransferase 1)
- KMT2A (lysine methyltransferase 2A)
- ZNF335 (zinc finger protein 335)
- H1-5 (H1.5 linker histone, cluster member)
- RNF20 (ring finger protein 20)
- GCG (glucagon)
- GFI1B (growth factor independent 1B transcriptional repressor)
- BCOR (BCL6 corepressor)
- PHF1 (PHD finger protein 1)
- RTF1 (RTF1 homolog, Paf1/RNA polymerase II complex component)
- PYGO2 (pygopus family PHD finger 2)
- SUPT6H (SPT6 homolog, histone chaperone and transcription elongation factor)
- DPPA2 (developmental pluripotency associated 2)
- CTNNB1 (catenin beta 1)
